Organism: Homo sapiens
Source: Probes & Drugs

Targets (17):
- HTR1A (5-hydroxytryptamine receptor 1A): cellular pActivity 4.62
- SLC6A2 (solute carrier family 6 member 2): biochemical pActivity 5.75
- OPRK1 (opioid receptor kappa 1): biochemical pActivity 5.99
- ADORA3 (adenosine A3 receptor): biochemical pActivity 4.94
- CNR1 (cannabinoid receptor 1): cellular pActivity 4.82
- CACNA1C (calcium voltage-gated channel subunit alpha1 C): biochemical pActivity 4.72
- NR1I2 (nuclear receptor subfamily 1 group I member 2): biochemical pActivity 5.66
- PTGS1 (prostaglandin-endoperoxide synthase 1): biochemical pActivity 4.68
- KCNH2 (potassium voltage-gated channel subfamily H member 2): biochemical pActivity 5.3
- PDE4D (phosphodiesterase 4D): biochemical pActivity 5.15
- ADRA1A (adrenoceptor alpha 1A): biochemical pActivity 5.03; cellular pActivity 4.68
- SLC6A4 (solute carrier family 6 member 4): biochemical pActivity 4.78
- HTR2B (5-hydroxytryptamine receptor 2B): cellular pActivity 5.07
- HTR2C (5-hydroxytryptamine receptor 2C): biochemical pActivity 4.75
- NR3C1 (nuclear receptor subfamily 3 group C member 1): biochemical pActivity 5.46
- HTR2A (5-hydroxytryptamine receptor 2A): biochemical pActivity 5.96
- TBXA2R (thromboxane A2 receptor): biochemical pActivity 4.79

Compound: CROCONAZOLE
